Organism: Drosophila melanogaster
Source: GTRD 18.06
Method: at least one ChIP-seq meta-cluster of the factor in the promoter, -1000 to +100 bp from the transcription start site

Bound genes (249):
vir-1 PRL-1 tws asRNA:CR43481 fng nxf4 GstD3 CG12744 CG3397 BORCS7 Spf30 pan Alp12 Hsp70Ba prage N CaMKII CG3961 tio RpL10 CG33465 CG17528 PGRP-LC Asator CG5704
unc-5 CG6465 Hex-A CG7408 IP3K1 Ugt302C1 lncRNA:CR44441 Atpalpha lncRNA:CR42657 mir-282 Jupiter Pde8 GstD9 CG9920 lncRNA:CR45444 soti Msp300 Mtpalpha alpha-Man-IIb tRNA:iMet-CAT-1-5 kug nemy FBgn0285962 Hsp26 CG46311
Gpdh1 pdgy Snoo Cyp6a17 stv dsx CG14762 CG10418 blot ps AOX3 CG10365 Rgl REPTOR ptc stwl NLaz msi Mat1 Gdap2 snoRNA:2R:9445410 glob1 sgll CG30380 Actbeta
Dad Or71a CG31928 lncRNA:CR44831 lncRNA:CR33987 wg CG13004 lncRNA:Hsromega mys Best1 CG9921 CG13896 lncRNA:CR44999 Pax CG43072 CG43658 toy MCU RpS10a mtSSB CG15517 Rsbp15 CG4733 rhea CG17490
CG32369 CG4860 RNASEK CG7231 QIL1 ftz-f1 LanB2 Afg3l2 fz htk CG13430 CG34345 Fuca CG17928 SamDC Fkbp14 P5cr-2 skd CG12520 wun2 snRNP-U1-70K CG3009 brk CG2993 Trx2
PlexB CG13334 Plp ND-AGGG Pur-alpha CG31674 fs(1)h Vm32E CG9331 Tob Ubqn CG7509 Ak3 CR43142 CG31689 CG42709 CG3919 fru CG46309 snRNA:U6:96Ac wun dco Hers snoRNA:2R:9445205 bark
Vps11 CG33453 RpS2 nej Tpst CG11714 CG2246 FBgn0004364 fray Sur-8 CG13124 Dsp1 CG10527 cnc CG31145 Sxl 4E-T Prp16 lncRNA:CR43626 CG5823 CHES-1-like asRNA:CR44429 grk Abcd1 PDZ-GEF
wrd spir Rca1 gce CR18228 Ziz CG32115 Wdr62 Actn3 Tim17b1 AOX1 Tim23 CG6966 Toll-7 CG7707 Fancm CG17486 RpL5 Rh5 Teh1 bcd mir-4981 Cnx99A Adar Svil
lncRNA:CR44440 Polr1H CG8306 shot lncRNA:CR44868 CG13689 CG34054 snoRNA:Psi28S-1153 Myc GILT3 Uba1 CG12224 tRNA:iMet-CAT-1-4 Spn42Da hwt eIF4E1 CG34253 Fam92 snoRNA:185 mtd CG13085 l(1)G0469 CG46306 Hsp22 Rgk1
His-Psi:CR31614 CG5535 UQCR-11 CG34002 CG17683 fz2 chn sp3 neur FBgn0039959 ctrip a Maf1 CG12617 Cyt-b5-r clu tRNA:Val-CAC-1-1 THADA CG33307 Tak1 Sfp26Ad fbp Galphaf CG12768

Factor: velo (veloren)
